PRELID2 (Homo sapiens): relations recorded in curated interaction databases

PRELID2 interacts with ALMS1 (BioGRID) [PMID 33961781]; BORA (BioGRID) [PMID 33961781]; BRCA2 (BioGRID) [PMID 33961781]; BUB1 (BioGRID) [PMID 33961781]; CDK5RAP2 (BioGRID) [PMID 33961781]; EXPH5 (BioGRID) [PMID 33961781]; FAM83D (BioGRID) [PMID 33961781]; HAUS6 (BioGRID) [PMID 33961781]; HAUS8 (BioGRID) [PMID 33961781]; HNF4A (BIND) [PMID 14988562]; KIF11 (BioGRID) [PMID 33961781]; KNL1 (BioGRID) [PMID 33961781]; MLF1 (BioGRID) [PMID 33961781]; NCOA4 (BioGRID) [PMID 33961781]; TP73 (BioGRID) [PMID 33961781]; WDR62 (BioGRID) [PMID 33961781].